# absent linear vestibular evoked potential

Organism: Mus musculus
Source: Mouse Genome Informatics, Mammalian Phenotype annotations of single-gene genotypes

absence of the biphasic response elicited by linear acceleration transients (usually jerk pulses to an animal's head)

Genes whose perturbation gives this phenotype (20):
- Tmie (transmembrane inner ear): Tmie<sr>/Tmie<sr> PMID:16235133
- Otop1 (otopetrin 1): Otop1<tlt>/Otop1<tlt> PMID:15109702
- Myo6 (myosin VI): Myo6<sv>/Myo6<sv> PMID:16235133
- Cyba (cytochrome b-245, alpha polypeptide): Cyba<nmf333>/Cyba<nmf333> PMID:18292807
- Pcdh15 (protocadherin 15): Pcdh15<av-3J>/Pcdh15<av-3J> PMID:15952048; Pcdh15<av-J>/Pcdh15<av-J> PMID:16235133; Pcdh15<av-2J>/Pcdh15<av-2J> PMID:15952048; 1 more
- Atp2b2 (ATPase, Ca++ transporting, plasma membrane 2): Atp2b2<dfw-2J>/Atp2b2<dfw-2J> PMID:16235133
- Sobp (sine oculis binding protein): Sobp<jc>/Sobp<jc> PMID:16235133
- Hr (Hr, lysine demethylase and nuclear receptor corepressor): Hr<hr>/Hr<hr> PMID:16235133
- Ap3d1 (adaptor-related protein complex 3, delta 1 subunit): Ap3d1<mh>/Ap3d1<mh> PMID:16235133; Ap3d1<mh>/Ap3d1<mh> PMID:15109702
- Mbp (myelin basic protein): Mbp<shi>/Mbp<+> PMID:16235133
- Ush1g (USH1 protein network component sans): Ush1g<js>/Ush1g<js> PMID:16235133
- Kcna10 (potassium voltage-gated channel, shaker-related subfamily, member 10): Kcna10<tm1Lex>/Kcna10<tm1Lex> PMID:23528307
- Pou3f4 (POU domain, class 3, transcription factor 4): Pou3f4<del-J>/Y PMID:16235133; Pou3f4<del-J>/Pou3f4<del-J> PMID:16235133; Pou3f4<del-J>/Pou3f4<+> PMID:16235133
- Kcne1 (potassium voltage-gated channel, Isk-related subfamily, member 1): Kcne1<pkr>/Kcne1<pkr> PMID:16235133; Kcne1<pkr>/Kcne1<+> PMID:16235133
- Sptbn4 (spectrin beta, non-erythrocytic 4): Sptbn4<qv-lnd2J>/Sptbn4<qv-lnd2J> PMID:16235133; Sptbn4<qv-3J>/Sptbn4<qv-3J> PMID:16235133
- Myo7a (myosin VIIA): Myo7a<sh1>/Myo7a<sh1> PMID:16235133
- Slc30a4 (solute carrier family 30 (zinc transporter), member 4): Slc30a4<lm>/Slc30a4<lm> PMID:15109702
- Espn (espin): Espn<je>/Espn<je> PMID:16235133
- Nox3 (NADPH oxidase 3): Nox3<het>/Nox3<het> PMID:10491954
- Cdh23 (cadherin related 23 (otocadherin)): Cdh23<v-2J>/Cdh23<v-2J> PMID:16235133

Identifier: MP:0004813
Parent terms: is a abnormal linear vestibular evoked potential
